Organism: Mus musculus
Source: MSigDB 2026.2.Mm, Mammalian Phenotype Ontology

Members (121):
- 4931414P19Rik (RIKEN cDNA 4931414P19 gene)
- AA467197
- Acad8 (acyl-Coenzyme A dehydrogenase family, member 8)
- Acadl (acyl-Coenzyme A dehydrogenase, long-chain)
- Acadm (acyl-Coenzyme A dehydrogenase, medium chain)
- Acads (acyl-Coenzyme A dehydrogenase, short chain)
- Acadvl (acyl-Coenzyme A dehydrogenase, very long chain)
- Adck2 (aarF domain containing kinase 2)
- Agrp (agouti related neuropeptide)
- Ahcyl1 (S-adenosylhomocysteine hydrolase-like 1)
- Akt1 (Akt serine/threonine kinase 1)
- Aldh1l1 (aldehyde dehydrogenase 1 family, member L1)
- Aldh1l2 (aldehyde dehydrogenase 1 family, member L2)
- Ap1g1 (adaptor protein complex AP-1, gamma 1 subunit)
- Atp7a (ATPase, copper transporting, alpha polypeptide)
- B4galt1 (UDP-Gal:betaGlcNAc beta 1,4- galactosyltransferase, polypeptide 1)
- BC004004 (cDNA sequence BC004004)
- Bhmt (betaine-homocysteine methyltransferase)
- Camsap3 (calmodulin regulated spectrin-associated protein family, member 3)
- Cand2 (cullin associated and neddylation dissociated 2 (putative))
- Ccdc6 (coiled-coil domain containing 6)
- Cfh (complement component factor h)
- Chdh (choline dehydrogenase)
- Clcn5 (chloride channel, voltage-sensitive 5)
- Cltrn (collectrin, amino acid transport regulator)
- Col1a1 (collagen, type I, alpha 1)
- Cpa1 (carboxypeptidase A1, pancreatic)
- Crym (crystallin, mu)
- Cth (cystathionine gamma lyase)
- Ctsl (cathepsin L)
- Cxcr2 (C-X-C motif chemokine receptor 2)
- Ddx42 (DEAD box helicase 42)
- Dhfr (dihydrofolate reductase)
- Dhx33 (DEAH-box helicase 33)
- Dio1 (deiodinase, iodothyronine, type I)
- Dio2 (deiodinase, iodothyronine, type II)
- Dio3 (deiodinase, iodothyronine type III)
- Duox2 (dual oxidase 2)
- Duoxa2 (dual oxidase maturation factor 2)
- Folr1 (folate receptor alpha)
- Gamt (guanidinoacetate methyltransferase)
- Gatm (glycine amidinotransferase (L-arginine:glycine amidinotransferase))
- Gclm (glutamate-cysteine ligase, modifier subunit)
- Gcnt4 (glucosaminyl (N-acetyl) transferase 4, core 2 (beta-1,6-N-acetylglucosaminyltransferase))
- Gdap2 (ganglioside-induced differentiation-associated-protein 2)
- Ggt1 (gamma-glutamyltransferase 1)
- Ghr (growth hormone receptor)
- Gldc (glycine decarboxylase)
- Gpd2 (glycerol phosphate dehydrogenase 2, mitochondrial)
- Gt(ROSA)26Sor (gene trap ROSA 26, Philippe Soriano)
- Hadha (hydroxyacyl-CoA dehydrogenase trifunctional multienzyme complex subunit alpha)
- Hnf1a (HNF1 homeobox A)
- Hpn (hepsin)
- Itprid2 (ITPR interacting domain containing 2)
- Lhx3 (LIM homeobox protein 3)
- Lias (lipoic acid synthetase)
- Lmna (lamin A)
- Mc4r (melanocortin 4 receptor)
- Mchr1 (melanin-concentrating hormone receptor 1)
- Med1 (mediator complex subunit 1)
- Mlec (malectin)
- Mmut (methylmalonyl-Coenzyme A mutase)
- Mocs1 (molybdenum cofactor synthesis 1)
- Mocs2 (molybdenum cofactor synthesis 2)
- Msrb1 (methionine sulfoxide reductase B1)
- Mthfd1 (methylenetetrahydrofolate dehydrogenase (NADP+ dependent), methenyltetrahydrofolate cyclohydrolase, formyltetrahydrofolate synthase)
- Mthfs (5, 10-methenyltetrahydrofolate synthetase)
- Nadk2 (NAD kinase 2, mitochondrial)
- Naxd (NAD(P)HX dehydratase)
- Ncf2 (neutrophil cytosolic factor 2)
- Ncoa1 (nuclear receptor coactivator 1)
- Ncor1 (nuclear receptor co-repressor 1)
- Ndufs4 (NADH:ubiquinone oxidoreductase core subunit S4)
- Nfe2l2 (nuclear factor, erythroid derived 2, like 2)
- Nr1i3 (nuclear receptor subfamily 1, group I, member 3)
- Oat (ornithine aminotransferase)
- Opa1 (OPA1, mitochondrial dynamin like GTPase)
- Pax8 (paired box 8)
- Pdyn (prodynorphin)
- Pnpla7 (patatin-like phospholipase domain containing 7)
- Pomc (pro-opiomelanocortin-alpha)
- Pon3 (paraoxonase 3)
- Pou1f1 (POU domain, class 1, transcription factor 1)
- Prlr (prolactin receptor)
- Prodh2 (proline dehydrogenase (oxidase) 2)
- Rgn (regucalcin)
- Runx2 (runt related transcription factor 2)
- Selenov (selenoprotein V)
- Sirt1 (sirtuin 1)
- Skida1 (SKI/DACH domain containing 1)
- Slc16a2 (solute carrier family 16 (monocarboxylic acid transporters), member 2)
- Slc22a5 (solute carrier family 22 (organic cation transporter), member 5)
- Slc25a32 (solute carrier family 25, member 32)
- Slc25a45 (solute carrier family 25, member 45)
- Slc26a7 (solute carrier family 26, member 7)
- Slc30a10 (solute carrier family 30, member 10)
- Slc38a2 (solute carrier family 38, member 2)
- Slc3a1 (solute carrier family 3, member 1)
- Slc43a2 (solute carrier family 43, member 2)
- Slc4a11 (solute carrier family 4, sodium bicarbonate transporter-like, member 11)
- Slc52a3 (solute carrier protein family 52, member 3)
- Slc5a5 (solute carrier family 5 (sodium iodide symporter), member 5)
- Slc6a8 (solute carrier family 6 (neurotransmitter transporter, creatine), member 8)
- Slc7a9 (solute carrier family 7 (cationic amino acid transporter, y+ system), member 9)
- Slco1c1 (solute carrier organic anion transporter family, member 1c1)
- Smpd3 (sphingomyelin phosphodiesterase 3, neutral)
- Stat6 (signal transducer and activator of transcription 6)
- Sucla2 (succinate-Coenzyme A ligase, ADP-forming, beta subunit)
- Tg (thyroglobulin)
- Thra (thyroid hormone receptor alpha)
- Thrb (thyroid hormone receptor beta)
- Tpst2 (protein-tyrosine sulfotransferase 2)
- Trh (thyrotropin releasing hormone)
- Trhr (thyrotropin releasing hormone receptor)
- Tshr (thyroid stimulating hormone receptor)
- Ttr (transthyretin)
- Ucp1 (uncoupling protein 1 (mitochondrial, proton carrier))
- Vgf (VGF nerve growth factor inducible)
- Whamm (WAS protein homolog associated with actin, golgi membranes and microtubules)
- Zfp451 (zinc finger protein 451)
- Zmynd11 (zinc finger, MYND domain containing 11)

Gene list: MP_ABNORMAL_AMINO_ACID_DERIVATIVE_LEVEL
any anomaly in the amount of a compound derived from an amino acid from reaction at an amino group, carboxy group, side-chain functional group, or from the replacement of any hydrogen by a heteroatom
Exact source: MP:0021145
